# adenylylsulfate kinase activity

Organism: Schizosaccharomyces pombe
Source: Gene Ontology annotations
Aspect: molecular function
Evidence codes: IBA biological aspect of ancestor; IEA electronic annotation

Catalysis of the reaction: adenosine 5'-phosphosulfate + ATP = 3'-phosphoadenylyl sulfate + ADP + H+.

Genes annotated directly (1):
- met14 (adenylyl-sulfate kinase): enables, IEA; IBA

Identifier: GO:0004020
Synonyms: adenosine-5'-phosphosulfate 3'-phosphotransferase activity; adenosine-5'-phosphosulphate 3'-phosphotransferase activity; adenylyl-sulfate kinase activity; adenylyl-sulphate kinase activity
Parent terms: is a kinase activity; is a phosphotransferase activity, alcohol group as acceptor
